Gene set: cell morphogenesis involved in neuron differentiation (GO:0048667)
Species: Caenorhabditis elegans
Database: WormEnrichr library GO Biological Process AutoRIF
Set type: genes linked to the term through PubMed papers that mention both

Genes (33):
ceh-19, ceh-36, col-99, ddr-1, ddr-2, egl-5, flp-2, fozi-1, hlh-14, hlh-17, let-23, lim-6, lin-10, lin-11, lin-17, lin-3, lin-44, mab-5, mec-2, mec-3, nfm-1, oct-1, pha-4, rib-1, rib-2,
unc-104, unc-130, unc-14, unc-18, unc-51, unc-6, unc-68, unc-86
